Organism: Schizosaccharomyces pombe
Source: PomBase single-locus phenotype annotations

Genes whose perturbation gives this phenotype (1):
- erg4 (C-24(28) sterol reductase Erg4): erg4delta (deletion, Substance quantification) PMID:18310029

Phenotype: increased cellular ergosta-5,7,22,24(28)-tetraen-3beta-ol level
A cell phenotype observed in the vegetative growth phase of the life cycle in which the amount of ergosta-5,7,22,24(28)-tetraen-3beta-ol measured in a cell is higher than normal.
Identifier: FYPO:0005155
Synonyms: increased cellular ergosta-5,7,22,24(28)-tetraen-3beta-ol level during vegetative growth
Parent terms: is a increased cellular sterol level
